Organism: Homo sapiens
Source: Human Phenotype Ontology gene annotations

Genes with this phenotype in their diseases (4):
- ATR (ATR checkpoint kinase): familial cutaneous telangiectasia and oropharyngeal predisposition cancer syndrome (OMIM:614564, 1/12)
- CELSR1 (cadherin EGF LAG seven-pass G-type receptor 1): yellow nail syndrome (OMIM:153300)
- DSG1 (desmoglein 1): palmoplantar keratoderma i, striate, focal, or diffuse (OMIM:148700, 1/1)
- FOXC2 (forkhead box C2): lymphedema-distichiasis syndrome (OMIM:153400, very rare)

Phenotype: Yellow nails
Yellowish discoloration of the nails.
Identifier: HP:0011367
Parent terms: is a Abnormality of nail color
